Organism: Mus musculus (genes given as human orthologs)
Source: Harmonizome dataset JASPAR Predicted Mouse Transcription Factor Targets 2025
Set type: transcription factor
Association: target gene-transcription factor associations predicted using known transcription factor binding site motifs
Measurement: association by computational motif search

Genes (2500):
SYCP3 PRAMEF7 SPIN2B DEFA6 VN1R5 ODF2 KRTAP4-5 OR4C15 OR2T5 PRL SPOP ZNF845 PPP2CB KLK1 FBXW12 ZNF34 PCDHGB4 SERPINA3 WDR18 MRGPRX1 SSX4B TRIM54 FBLN2 COQ8A PCDHB4
IL1A ANXA1 CHD9 OR5P2 ASTN1 PLPP7 AADACL4 SYNJ2 IFNA7 MSANTD5 ERLEC1 OR2AG2 SERPINB9 H2AL3 CLDN34 MUC17 CYP3A5 ALYREF POGLUT3 ZNF605 CCL21 ALOX5AP VNN1 TTLL6 OCM
CSTA OR8K3 DYNC2LI1 ANG SH3BP2 ANK3 EIF1AY KRT82 LY6S TAS2R14 TKT CCDC92B KISS1R LY9 OR5B3 CFTR FZD6 BRK1 MAFF SIRPB1 LOC107987479 CIMAP2 ERVFRD-1 CNTNAP2 CHIA
OR4B1 GBP6 SERPINB11 TMEM45A COL6A6 ZNF429 OR5AN1 CPLANE2 GZMB RIBC1 OR7A17 PBX1 MAGEA10 OR4C45 MAGEB6 SERPING1 ASMT PTAR1 CD300LF CD209 DEUP1 PDE3A GRIK5 NDFIP2 OR10AD1
AKR1B10 LILRB5 FAM9B SLC22A9 SHOX2 OR14C36 GP6 GKN1 OR10A3 TSHZ2 THSD4 OR8G5 SLC17A3 PRDX5 PRSS2 TCL1B RNASE3 HBA2 SMC1A SERPINB1 C1QTNF1 ACOD1 P4HA2 SELL PAX4
HSD3B1 OR4X2 OR7D4 SMCO1 SPATA31F1 SULT2A1 TRIM5 DUSP21 SERPINA1 PDE9A ADGRE1 CLEC4C ABCB9 DACH1 SMARCD3 SLC6A1 OR5V1 GSE1 CES2 SLC38A1 FAM241B ZNF574 OR5D18 OR7E24 RDH16
OAS1 SOD3 NLRP4 MRLN TAFA5 IRGM TIGIT GAL3ST3 WFDC13 ZNF780A ZNF892 BCL2A1 LHFPL3 OSCAR MDGA2 CWC22 OR2AJ1 CD300C POTEA SNUPN AIM2 SCUBE3 KIFC3 C1D BAK1
TRIM43B LTA CPSF3 KRTAP4-3 PAQR5 KLHL22 TFF2 PRRX1 CACNA1E C1QTNF5 CNTNAP4 KLRC1 ITGAL SPAM1 IDS HAVCR1 RBMY1D CLN3 NDRG4 SERPINB6 WAS GCM2 TMEM164 EMB RFX3
CEP250 ZNF395 BCL6 HMGA2 CYP21A2 OR10H2 KLRB1 GSTM1 CLIP3 RHOU AOC1 ARMC3 LRP12 PPP2R2C TAS2R10 SETD1B DHRS7 TNFSF9 CDH24 OR6B3 UROS BCCIP COX7A2L NPAS2 CFAP90
EIF4A3 TAS2R40 KRTAP4-1 MFGE8 ST8SIA3 STT3B ZNF775 NANOS2 PSTPIP2 CCDC3 TESPA1 CES1 OR5H15 PCDHGA5 LY6L PHF21A LY6G6F RNF39 TEDDM1 CYP4F12 MGST1 MEIS3 IDNK KCNH8 S100A9
ARL6IP4 FSTL1 SPCS3 TCAP OBP2B ZNF233 LBP ATP1A4 OR4F17 EFS LDB2 HRH2 EMX2 PGAP1 CIROP CDC42EP3 LRP1B CD37 TMSB10 LRRIQ4 KRTAP5-2 KRTAP13-3 PABPC1L2B REG1A OR4C46
PTGES3L RUNDC1 PPP1R2B PAPPA PP2D1 KRT19 OR11H7 GFRA2 CCL23 CUL4B KDELR2 ZNF83 MPEG1 TRAPPC9 PAX2 ALDH3B2 NMT2 VWA5A MLXIPL NLRP10 TECTA SEMG2 C1S SLCO1A2 NDUFAB1
BBS5 MS4A6A ARID3C PCDHB5 NEFL CDC5L OR5AL1 STXBP1 DNMT3B ARHGAP33 IL1RAPL1 PRSS22 BUB1B-PAK6 CTNNA2 SLC25A48 STBD1 SOCS4 SYTL3 ATG5 CYP2A7 MEMO1 ZIC1 OR8A1 NFU1 DIAPH1
RIOX1 SLCO6A1 TMEM171 PDCL LGALS12 CNOT4 CLEC2D ST18 RCAN2 P3H3 ANKRD22 PTGIR APOL3 SLC51A PTPN7 SPPL2A RNF10 IL18R1 AQP5 CD200R1 OR10G9 NFATC3 KRT18 MMP1 OR5L1
SOAT2 NDUFA9 EXOC3L4 POLR2H KRTAP10-11 KLK5 TUNAR KLHL14 MYPN AKAP14 CHRNA2 DDX59-AS1 OR5D14 MAP3K15 RPLP2 GSDMC COL9A2 ULK4 GPR156 H2AB2 TPCN2 NUBP2 DSG1 NTS PBX4
INTS14 H4C15 PEMT PPM1A NCSTN SLFN12L IFNK ELP2 ZNF148 H2BC13 OR5T2 EXTL1 GGT6 PARP8 CHGB TNFRSF18 GSX1 KCNK6 IL11RA TELO2 CD86 SPATA20 PPFIA1 POTEF ALMS1
OR2A14 PABIR2 HLA-DMB UNC13D PGGHG PZP PCDH10 SLC6A20 GPR174 RPL35 PPP2R5D TNFRSF14 OR2V2 GPC4 EPB41L5 DLGAP3 TPTE HNRNPUL2 TCEAL6 BRMS1L CPA2 CYP4F3 CCL8 RDH13 CCM2
REG1B GCNT3 HOXD4 HOXD3 ICAM2 OR8B4 VN1R4 CCDC93 TNS1-AS1 KRTAP5-11 ZNFX1 LYPD6 OR52N5 RHOBTB1 ABI2 ENO2 SHROOM1 GPR162 SVOPL OR9I1 HLA-DRB5 RORA CD38 IP6K3 CYP4F2
CMAS RORB ADAMTS4 OR10G2 FBXL15 CCNI LEMD1 OR4C6 RAB5A CHCHD4 MNDA CHAMP1 OR52B6 PCDH7 OR14A2 TRIM38 MT4 OR13F1 PRSS35 DAW1 PRSS57 TLR3 GAPDH PNKD DNAJC14
FNIP2 ARLN SLC22A5 DUT PIKFYVE CUEDC1 OR56A4 TAAR1 ZNF724 PNPLA3 UNC93A IL17RE CPLX2 ZNF436 FPR2 LRRC3C OR10AG1 OR10G3 ITGA6 PRR15L OR8D1 RC3H1 WDR70 ACO1 ARPP19
CELF5 ERG SLC36A2 OR5M1 PLCXD1 SPINK2 TSC22D4 NAT8 GBGT1 TNXB LYRM9 CYP4F8 CASP14 NAV2 DLX5 SSTR3 WFDC9 CDH10 AK1 LRRIQ3 FPGT ARMH2 SH2D3C OR52R1 FUNDC2
STOX1 LMBRD2 ITGB7 TUBB SHBG FCGR2C GUCY1A2 PKLR ERH PJA1 CTIF BICRAL SLC28A2 CD59 KCNC4 WDR26 SIKE1 ADRM1 PLSCR1 PHF23 FAM151B RAPSN MARCHF11 DCC FOXG1
KCNH5 RPL6 NUP160 OR8D2 RBMXL1 SPAST ZMAT3 DLG5 DBH CLCN2 GPR26 TOGARAM1 TREML2 NKIRAS2 MMACHC MALSU1 JPH4 ORM2 NANOS1 TCAF1 AREG R3HCC1L GKAP1 ARHGEF1 SPRED2
PSMB1 SLC25A15 PAFAH1B1 OR4A16 SEC23A LZTS1 BSPH1 RIMBP2 CTSH NREP CES3 SELENOP PACS1 PCDHGA9 TREML1 ELOVL3 SKA1 CEACAM21 LOC112694756 RAB35 OR7G3 TMPPE GLB1 ZNF579 TPSB2
OSTN OR51F1 ZNF467 PPP1R2C SCPEP1 CKMT1B MEGF6 SPATA21 EIF3H LZTR1 SWI5 KRT33A MAGEB2 TMEM270 CCNT1 SPMIP11 SYTL2 APH1B DCAF12L2 HMGN5 DNAAF6 KRTAP3-3 POM121 TICAM1 ALX4
MX1 ALPP CYP26A1 FMC1-LUC7L2 CLMP SPNS1 RFTN2 ATXN2L OR6C2 OR3A1 ADAMTS16 ZNF791 OLFML2A CCL27 CDH19 EPHX1 TSPO2 SRGAP2 UBL4A NHERF4 KITLG SNRPD2 SPAG7 ZCCHC12 CLTA
RTL8C HERC4 PPP4R3B IPO8 DYNLT1 LAMA4 LHFPL6 PLEKHG1 EMC2 TRIM31 ADAMTS19 ELMO1 PVRIG NR2C2 SLC31A1 LZTS2 PRKAG3 SLC35B2 GJA1 HS3ST3A1 SUMO2 SLC67A1 ANXA3 TENM1 EFNA5
DPPA2 FIS1 CPNE1 KCTD11 LTBR SLC9C2 AKAP4 CACNB3 GABRA2 FRMD8 MYRFL TAC4 CD19 EPPIN NDUFB7 MYBPC2 SKAP2 MARK3 TTPA FOXA1 ACTMAP MCEMP1 LDHB GPR101 SAAL1
OR5M3 PAFAH1B3 NXT2 PHF11 HACD4 GALNTL6 MRGPRG STMN3 HILPDA PYY MYH6 PATE4 CCL22 APBB1IP RAB5C CYP1A1 FLT4 SMPD1 APLNR IRAG2 SV2A SMOX MEIS2 CCDC190 GRM7
SLC25A13 JPH3 ZYG11B QPRT CCDC82 TREM1 DENND6B RCAN1 METTL27 COX17 KCNE3 SLC25A45 EXD2 ZIC5 FECH TBCE ANGPT4 TTLL9 GRIA1 PKN2 SLC23A3 EMILIN1 RAD54L POMGNT1 ERBB2
PIK3R5 GARIN1B FAM169A HHIP CASD1 PLPP6 OR51E1 PLA2G12B PDHX ZKSCAN4 SPAAR CALCA HOXA9 FOXB1 TIMP4 GULP1 RCOR3 APCDD1 FUT7 MARCHF4 CACNA1D KLK9 TIGD3 NPRL3 SEMA4F
KISS1 COLGALT2 ZNHIT3 QSOX1 MRI1 SUPT20HL2 GALP PROS1 NRXN1 MFAP2 PSMA4 RAMAC OR6C6 CTNND2 PPP1R9B CCR1 GPR52 NPY2R OR8B3 LNX1 TIAL1 MC2R FGFR4 MUC16 ARSI
SPACA6 PLCXD3 OR14J1 DSCAM COL1A2 TLCD5 GNRHR POU6F2 LCE7A NSUN7 DOT1L GLYAT CMTM2 KLHL28 KRTDAP KIF20B PLP1 HAO1 TNNI3 ANAPC10 DERL1 PRELP SMIM20 GOLT1A SRSF10
PDZD2 TFR2 IFT70B ASAP3 COPA QPCTL SLC9B2 TBP CAVIN3 TIMM44 PLG NLK SLC17A7 CABP5 MAPKAPK2 GPNMB OPCML GOLGA8G TMEM147 RNF26 GSG1L2 USP49 ACIN1 BRIP1 SLC34A2
PIP4K2B CDCA4 PAPOLA SP7 DYDC2 ATP13A5 ESRRA SLC16A8 SPINK9 BPNT1 CAPN13 INTS9 SLC35B3 PDPK1 WASF3 PICALM KCNC2 SLC28A1 OR2D2 CPA4 INTS3 IL17F EVA1C CEP350 EIF4G2
AGL STK25 FOXO4 CCAR2 JSRP1 SMIM13 MBOAT1 BTN3A3 PSD2 CELA3A EMCN MGAT4D TAS2R39 B4GAT1 KCNK10 S100A13 S100A1 MMP3 PRMT2 ITIH2 CYRIB OR51T1 ACSL4 FRRS1 RAB29
CDC42 RSPO4 ADPRH ANKRD44 FKBP15 TRIM40 CD40 KLHL23 TSPAN32 GFY EID3 SSC4D PRR15 PORCN STK24 SERPINB12 NOM1 TNNT1 NKAP TRMT13 LY6E ZFP36L1 GPR20 THOP1 KCNMB3
ZNF648 AMMECR1 SLC9A5 SEMA6D TRUB1 H2BW1 SH3BP1 NIM1K KLK6 SMUG1 HSPB2 P2RY4 DMTF1 VAT1L THRAP3 CCDC22 ECPAS RAB22A COL4A6 IVNS1ABP NUP98 PGAP2 TMEM233 GRIN2B HOXB3
TRIM25 FAM199X ITPR1 SNRPA HS1BP3 CFAP57 EBNA1BP2 CTNND1 NAT14 APRT CS TNFRSF10D FAM221A EVI5L CUL7 INPP4A RERE RHCG LGALSL DNMT3L CLEC2L FA2H NR1D2 TRPV2 FRMD4A
KHDC4 MAP1B LAIR1 YWHAG RETNLB CCR2 CDH23 CD244 SULT1C4 PCDHB7 MYOZ2 PROX1 DNMT1 IGDCC4 AQP2 MYCBP2 FBN2 POT1 BRWD3 ANO5 ADGRF3 ASH1L PLXDC1 TMEM255B TANK
RNASE1 ZNF503 MYMK SNRPA1 BCAP29 MAPRE3 CACNA1A MNT ANGEL2 YTHDF2 CD8A PBLD TUBA1C BTBD2 LTB ZPR1 MYC OCRL CELF3 INPP5F GNL2 SYN1 DIO2 BMP10 EPHA2
MEIKIN PCSK2 SPRR3 GLB1L3 OR2V1 LPIN2 ALDOB WASL-DT MCF2 CRYZ MAP2K5 TRIM6-TRIM34 RBMS2 SOCS3 WWTR1 LINC02268 HCFC2 SCAMP5 MORC1 GUCY2F DNASE2B FHIT ZSCAN18 ACTL6B TOR1AIP1
OR5K2 HEXIM1 NDP CMTM7 ATRNL1 MYB AKIP1 CARMIL3 SPATA31H1 KBTBD4 NDUFS3 KCTD16 LDHD SUPV3L1 STAU1 COL28A1 ZFP28 SYT1 VCAN NDC1 TAX1BP1 CD55 RASAL1 FMNL3 MYO1E
RHCE ABAT FHIP2B EPB41L3 RSPO3 LUM MIURF ETF1 GABRA3 GARIN1A UNG TXN2 CRX HSPA4L SLC16A3 ZSCAN21 FAN1 YJU2 LIPG CLCF1 FTL KCNAB2 OGFOD1 FKBP11 SERPINB3
ACSF2 APBA2 DDR1 DBT OR10Q1 PAX6 ABCE1 ACTR5 ZAN SLC7A7 TMEM100 CMA1 NOL7 NFASC SERPINA2 CIB3 EXOC2 OR2Y1 ATG2A VEGFA KCNN1 RND1 ANKK1 MPP2 IRX5
NLRP9 LUZP1 RXFP4 PTOV1 CYS1 ANKRD31 IGSF9 SPARCL1 LHX2 ODAD2 DDX18 EIF5 PIMREG NFKBIL1 DYNLT4 NAALADL1 SYTL1 CAMK2A TMPRSS4 ITIH4 PPA2 EIF4E2 EFCAB6 CCDC120 EXOC3L1
MAPK10 TENM2 SLC5A9 PMEL KIDINS220 MTERF1 GNPDA1 ARHGEF5 MORC2 LRRC34 GPR50 TBCC BMX PGM2L1 MAD2L1BP LDAH CIDEB NEK4 STK4 COQ10A ENTHD1 RHBDD2 TMEM230 TNIP1 OR2A25
BLTP3B IRF2BP1 ARMCX3 SFMBT2 USP32 TRIM21 ALDH3B1 OR1N1 RTP4 CUX2 MEI1 PGAP3 TNMD IMPG2 MPG TOX UTP14C GPRIN2 M6PR CRB1 DPP6 KRT8 C5 HRNR PNPLA1
PKN1 TRMU PIN4 CPNE8 CCR8 NDUFB2 POLR2A GNAT2 RIIAD1 ATP6V1B1 MYL2 NRN1 NHSL2 PPM1M TAOK1 SYTL5 CHRM1 PIK3R1 KCNK1 KIRREL2 KRI1 OR4A47 PCDHA4 RCVRN CACNA1S
TM4SF19 SPRED3 ABHD6 PPAN-P2RY11 MALL RTN4RL1 HRC NKX6-3 GALM OR4D10 SMG1 NIN DUSP10 TRMT112 METAP1 NFATC4 SLC4A7 LRRC19 NTSR1 ECI2 SLPI BPIFA1 TEX29 ZFPM1 RWDD2B
SCO1 TEX13D C1RL BGLAP SIGLECL1 TIMM8B REC114 FBXO46 CATSPERE CRLF2 CSTB AICDA KLHL36 AURKAIP1 LMBR1 RSPH4A CAMKMT ACKR1 BHMT FGD1 ENO1 ADGRG6 FBXL14 CARD14 SRRM2
KAT6B KMT5B EPHA10 BTN1A1 ISG20 PLD5 FEM1C NABP1 ACRV1 PDE6B ADAM20 BNIPL PDS5B SH3PXD2A SEC14L2 CT45A10 CLDN1 SIRT5 OR5A1 OR4K15 FBRS SLC27A1 HESX1 IFIT1B CALML5
TAGAP ADRA1A LINC02762 ITGA4 FAM32A SSU72 OR8U1 GDPD5 MKRN2OS PROSER3 LRRC49 DCST2 SMCO2 CCND2 RD3 IL18RAP CBFB LRRC59 EPX GPR137B LIPH LPAR5 GGTLC1 USP48 ATG14
RAB33B PPFIA2 COBLL1 NIBAN3 FAM53C GPR55 MCM3 WDR1 OR4X1 CLCA4 ERBB3 MUSTN1 DLK2 NOTO XKR7 GDF6 PPP3CA OCSTAMP CCDC32 ASB10 POLG2 OOSP1 PLVAP NCKAP1L TOR4A
RPS18 STK32B MYO1D PEX26 TAS2R42 TMX1 GPR83 ZNF366 SLC22A13 DPY19L2 SNAPC5 VAV1 GDI1 CPAP ARMCX1 MANEAL PIK3R6 SLC7A2 ARID5B SNU13 NIBAN1 TNFSF15 NCF4 SPINT1 ZBP1
TMEM35A SLC22A15 LEPROT NMT1 DCAKD MED14 SMIM40 OR1I1 GTF2IRD2B LDLR PTPRN2 STC1 MRPS18C DNAH14 GHR CRHR1 FAM110A PARP4 RNF43 ROM1 CLDN7 PTPRA INSYN2A TMEM185A POMT1
P2RY6 TNFAIP2 PPP1R12C STARD10 GSDMD TSPAN13 OR5T3 COMMD8 SH2B2 RASSF3 SLC44A4 TAS2R13 GIPC1 STON1-GTF2A1L TTC9C NRXN3 BRINP3 FBP1 KIFC1 ASPHD2 ATP6V0B ASGR2 SCGB2A1 CAP1 COX14
SLC15A3 RTL4 GSTP1 PYCR3 CUL1 RAB27B CTXND1 WFDC10A CETN2 VIM B3GNT7 GAD1 PRRG1 UQCC1 CRYBA1 BEND5 KCTD4 DUSP13A GIMAP5 CCDC141 ALDH1A2 LYSMD2 CNFN OR4F29 ACOT1
ASCL1 LDAF1 RSKR GABRA6 RPS16 PXDN PPP6R1 ACAD9 ZNF496 DDX56 ADGRF4 YWHAB CXCL3 AGAP2 VWF SORL1 EDIL3 KRT7 SPEM3 RPN2 SCARB2 DHX38 HDHD2 FAM107B TMEM8B
FAM221B KCNS3 SNX6 RBL2 CXCR2 TSNAX-DT RAB39A SBDS WNT10B DRD3 OR2AK2 TDRD7 PAPLN MEGF11 RFFL PPP2R5E FLII FEZF1 CAPZA1 RNF225 ENDOU KRTAP4-12 B4GALT7 SH3YL1 NUFIP2
SMG7 SEPTIN12 ZMYND10 PFKM KCTD5 MYOT RNF138 REP15 CCDC148 ZNF236 CEBPZOS PELI1 GJD3 NAA60 OXLD1 CCDC137 PIGU CRADD TP53RK SPG11 RUSF1 PEX11G GLI2 HTR1A NDUFS5
ST7L AUTS2 IL22 BAALC ZBTB20 GADL1 FOXA2 ADAMTS20 CCL3 TMEM94 MYO1G TRIM72 CLN8 LOXL2 RFX6 TMEM59L ZNF629 ABCG2 ZDHHC14 VPREB1 OR51V1 CHMP1B GLP2R SLC6A8 TACR3
GPHA2 DHRS3 RPL28 UBASH3B SLTM FAM237A PPP1R21 MAML2 CIMAP1C RPS13 PPP4R1 OR5F1 TIMCC NSDHL HOXA10 PUM2 SLC17A2 GALNS TRAPPC2L CARD11 ACOXL PRKD1 DNAAF3 TMEM150B REM2
SYSRN ADH1B ENOX2 NRG3 LRTM3 RLIM RPL14 PDHA1 CFB PACRGL TUT4 FOXF2 TMEM240 CDC42EP5 NRSN2 ODAM BCL2 ZNF449 PMPCA ENTR1 FCRLB PYCARD CTDNEP1 DEFB107A ACOT11
NAA40 FCHSD1 XPO7 ARL10 SLITRK2 CYP17A1 TMEM208 COL11A1 SYCP2 PSMD12 LAPTM5 CDC23 ASGR1 BTC BGN UBA7 TMED9 FBXL13 TRHDE GRM6 APOA4 DENND4A AGER UBL5 SH2B3
STX18 MOGAT1 ADAMTSL2 TXNDC5 WLS TJAP1 TMEM17 HCAR3 KRT9 CCDC89 STRN3 KDM6B SAMD12 TUBGCP2 P2RX1 POLR1B ADGRG5 OTOL1 EIF3G IZUMO2 TPO CERS6 PRRC2A XKR6 PCDHB9
FBL RSPO2 SMIM17 RBM3 PCDHGB5 CTAG1B PRKD2 SPARC ZDHHC12 CCT2 ZP3 WBP1L TCF12 ASB7 FAIM MAZ UBASH3A PSMF1 GPR88 MRPS35 ZFC3H1 PIGG DNAJC1 ZNF526 CCN4
S100G NLRP1 RASSF2 GPR173 ACER3 PRPF38A HECTD2 CAMTA2 TCN2 PAOX MLLT11 HNRNPLL PLEKHD1 HLA-DRA MPL DDX55 UTY ADGRF5 SRXN1 ADCYAP1R1 MLLT6 LHFPL5 ZP2 NRSN1 NEURL3
TSPO MBL2 DAD1 HCST IGF1R BEX4 ALAS1 ADGRG2 DPH6 INSL6 OR7G1 SAMD11 RTEL1 FANCC TTC13 SNPH SP140 NLGN2 TLR8 AGTR1 ARFIP1 ANTXRL TMEM253 FUT1 ADGRL3
PRCD ZNF462 GRIA4 ZNF488 ALDH6A1 ZSWIM2 LYNX1 BLZF1 RIN3 IFT46 TEX19 SEMA6A DRC11 VSTM2B C5AR1 POU3F3 PKIG FBXO17 SCAMP2 IL12B FMO4 EDC4 TGM5 MARCO IL25
RPL29 TIMM50 TAF13 CDH17 ORC6 UTP15 ANKRA2 JPH2 TAF1A CCDC28A DAPP1 LMF1 TNFRSF19 H2BC4 ANXA13 SMIM46 KCNJ15 FNBP1L CLASP1 RPS7 HAUS7 SNAPC1 PPP1R35 SPMIP2 P2RX7
ASTN2 LHFPL2 ELAPOR2 MLLT10 TPM3 SFSWAP GLIPR2 GFUS HTR3A MCAT USO1 CYP4V2 PRSS38 TRPS1 LASP1 TMC8 MAP1S MRPL53 HMGCS2 CCHCR1 RSAD2 TRPC4AP DMKN TBC1D17 MSI1
AKT1S1 BBOF1 LYG1 AARD SLC25A46 TTC17 OR4D1 OR2T7 ATG9B ATP13A3 ABCA7 SLC25A21 OLFML3 CD163L1 VRTN GNG13 TMEM121B ASCL5 FFAR3 RASGRP4 BMAL1 GNGT2 TRPM3 NOL12 KRTCAP2
PDE6H SPAG11A PUDP SORBS1 DTD1 UGT1A3 DPP4 ZNF521 CCND1 RGS18 CIAO3 BTBD16 VSIG1 RAB38 BCL11B EPHA5 DEFB136 ATP5PD IFFO2 IFT74 FAM234A SPRY2 PRR30 PRR23B NPEPPS
LYRM1 F2RL2 TFEC NFIA MINDY4 PDGFRB SOX6 HOXD8 TMEM178A SLC24A3 CMC1 ADPRM RPL32 IGF2BP3 KMT2A TMT1A IFNL2 PMPCB LDLRAD3 NRAS PHC1 CST3 SNX33 TNFSF10 IFT81
PROM2 GRAMD1A FZD9 PMCH SAP130 MCMBP GSDMA CENPT NAB2 TMEM63C FCSK RPEL1 SLC35D4 TMEM52B ADAM12 CPT2 PXMP4 ZNF358 MAFK CDK12 PTH2R COQ8B GOLM1 PIF1 SLC38A5
C1R ATP6V1E2 NKRF SOAT1 OR7G2 LRRC71 CRHBP KXD1 FKBP8 STAT1 LRRC46 NLRX1 PLAGL2 EHBP1 ELAVL3 NTF3 RFWD3 KRTAP26-1 WDR13 DNAJC5 PSMD2 IL21R CYCS UBE2U RHOBTB2
JKAMP VCF2 RFC5 SLC39A4 CELF2 TBATA SLC49A3 ESD AAMDC AQP3 APTX ADARB2 XPO6 CHCHD5 OLAH ADAM10 SERPINB7 MTHFD2 PIK3C2B IHO1 ATP2B4 RIPPLY1 MPP3 MSN ITFG1
ACAP1 CABP2 ACKR4 FOXN4 TMBIM4 NUDT15 KCNK15 IGSF9B SBNO1 PDGFRA NIP7 BPIFA3 FAM151A ZNF260 WNK1 HSD17B14 RIPOR1 TAGLN2 IRF1 GRIK4 NCCRP1 MCM7 GJB6 TCEAL1 LIPI
HBQ1 ADCK5 DHX15 H3C13 FES SLC10A3 LY6H CHAD GPC2 STAG3 GAS2L1 BPGM SNX20 DNAH17 DGCR6L HTR4 NKX2-6 HHLA1 TMEM275 ADH6 HSPB6 C1QC WDHD1 DDAH1 CXCR3
ERMP1 TOR1A OSTF1 MAP3K5 SLC39A5 RBM14-RBM4 MYL11 SLC22A2 SCYL1 RNF24 DBX2 RINL HS3ST1 LTF SPEF2 PDHA2 KDM5D PPP1R14C PSME3 SMARCA1 TAF2 ACVRL1 P3H1 CCR7 GARIN3
CNOT6L CHRNB3 SYK IRAK1BP1 RPS6KL1 RPL34 MBD3L1 ARHGAP35 PLA2G4B OSCP1 SLC75A1 ACVR1 UPP2 ICAM1 TRNT1 EBF4 RUVBL2 CLASRP CSF2 MYOM3 SPRYD7 MOG CXXC1 ZFHX3 SAMTOR
CDC27 MYL4 CCNT2 HELQ HINT1 KCTD1 INPP5D PADI6 TREX1 ZNF668 DCTN1 CBLN3 SCRN2 CCR3 CCDC77 CR2 LY75-CD302 ASPA CD28 LAMA2 KCNIP4 MARS1 C4BPA NUP54 CORIN
DTX3 ZFP90 CCDC136 NDUFS2 SLAMF6 ASB11 ZFP36 GUSB IL33 INS SLC12A4 MIPEP AADAC SEC24C MYEF2 LRRC3B C1GALT1C1 ZNF830 CCT6B ABCC6 FXYD3 SPICE1 CCL7 UFC1 IGFBP7
RAB43 TBC1D23 TOM1 ADAMTS5 DPP8 SHF OR5C1 LOX CLEC10A PLAG1 ADAM33 PARD3 SAMD4B MPND STAP2 GPR37 OR10A2 CLVS2 MAP3K13 SHISAL2B CHRM5 MARCHF6 ABRACL USF1 OR13A1
FMO5 PDCD2 ZFP62 ALAS2 ETV1 HOXC9 SLC39A2 LRTM2 SETD7 SLC33A2 WASF1 MDH1B HAS2 FAM246A CANT1 ADAMTS3 SPHK1 COL12A1 SLC1A3 TCF7L2 SERPINB10 BTRC UNC119 OR11H6 KLHDC1
TIE1 ATP6V0E1 CLBA1 PRSS27 NR1I2 IFIH1 TEX47 OR51B6 UBA3 VSIG2 FBXO39 FGD3 OVCA2 EGLN2 ESR1 CTU1 ZFAND2B CCDC142 KLF8 DLEC1 PCGF2 CCR5 PLIN1 ACOX1 TEN1
SLFN5 LCMT1 VWA5B1 SELENOM PKP4 SCAF8 TENT5B CD52 PSMD6 CD79A COL27A1 SPICP3 CCDC180 RFX4 BACC1 LRAT FOXD4 SOD2 NOP56 GPR37L1 HIGD2A NOP16 LRRC66 B3GNT3 LOXHD1
GTF2A1 TGFBR3 NUTF2 TNK1 CHRD CASQ2 GLYATL3 PLEKHB1 ACTR2 SLC26A5 KDM4D UQCRC2 KLK10 RANBP3L PPP1CB AXL PSEN1 SFT2D1 CASP6 LOXL3 NXN CEP128 TSHR LIG4 ABHD13
CFAP46 OR51G1 GPR143 PPY TPH2 H2AX TFE3 RSL24D1 HOXB13 CTSO CPAMD8 SMIM32 ETNPPL GRAP2 UTP23 COX7B2 LSAMP ARX ARAP3 OSBPL10 CTSW CD276 MARVELD1 GPA33 TRAPPC14
USP24 SNTG2 ARPC5L SLC4A2 CDK5 PPP2R1A CACNG8 XPO5 TDO2 GHDC CFP TLN2 ZBTB1 MYO9A NAALAD2 VSIG4 VPS18 TPM4 ANKRD34A RAB11A UBE2Z PRNP TERF1 CACHD1 UBTF
MED8 MAT2A CSNK2B GPANK1 CENPA OR10V1 TMEM229A BAX WDR90 ARHGEF6 SPATC1 TRAM1 GABRE ITGA2B ATPAF1 RNASE12 NINJ2 ISL2 DOK7 PTPN6 MED12 NEK9 NCBP1 SRSF3 HOXC12
PRDM11 PHOSPHO1 UGT2A1 SAT2 CHODL MRPS26 ZYX ZNF697 UQCC5 XRN1 TMCO2 DHX8 ZNF511 BRSK1 WDR11 BUB3 MMP2 NKX6-1 MFNG TNFSF4 IMMP1L CEP72 OPN1MW3 MAP7D2 DLL3
DNAH7 TCEA2 VDAC2 CA5B ASIC5 CNGA4 ZBED3 CLTC IDH3A BTNL9 ERBB4 CCDC106 ZNF865 GALR1 ASIC1 HAUS8 BCL2L12 SPC25 TCP10L TXNIP SLC39A8 ZZEF1 CYB5D2 FZR1 FGF19
TMEM63A GDF15 CIMAP3 PSAPL1 PSORS1C2 LAMB3 WWP1 ANXA9 HNRNPF TMC2 CCNJL NDUFAF4 OR51A7 RBFOX1 COCH BNIP3 ANKHD1 CYSRT1 ZNF346 AKAP9 FOXH1 ABCC1 TMEM218 ANGEL1 SBSN
CIMAP1A OR52E4 TTC39C AOX1 TNRC6B PDCD10 GSDME KIR2DL4 GPRC5D FAM186B TMEM80 DEAF1 RBM4 S100A3 HYAL2 TRRAP CHRM4 ACKR5 GINS3 SRRT MCM8 TRMT6 PHLDA2 FFAR1 EFNA4
SCGB1D1 ZCCHC24 MED6 SPATA31G1 CDC16 TXNL4A RPS15A SMIM10L1 OR2A1 AADACL3 CYSLTR1 BCL2L14 OR5K3 ZFP1 GMDS ZC3HAV1 TMED7 PRDM12 XYLT1 WDR89 NDUFB11 SHC3 MAPK3 PPP2R2A TEX11
PTGFRN MYT1L SERTAD3 BBX PLPPR4 RAB4A-AS1 SLC43A2 BTG4 SLITRK1 SLC26A8 ZCWPW1 RFX7 JAM2 CBX8 AMPD2 GRK3 MFN2 APOBEC2 TXLNG SYT9 GPR15 ABHD16B ELP3 RRM1 ATG16L1
SELENBP1 RND3 ARHGAP8 SPDL1 EOMES SCG3 VIL1 OOSP2 FCAMR SLC4A1AP JRK ZNF77 RPH3A TAL2 SELENOO NME6 PRSS54 HMGA1 TAGLN BATF AQP9 SPMIP10 TXNL4B KRT15 WDR75
SOX13 SLC60A2 GNAT3 GPR75-ASB3 GPR75 SLC25A41 LHX8 KCNK18 SPATA13 SIRT1 TRIM50 DOK2 ZNF112 KDELR3 AMPD3 AEBP1 HHATL FBXW5 LAMC2 TBPL2 TNFSF13 CYP8B1 OR13J1 SCD NGF

Set: Spi1
Spi-1 proto-oncogene. This gene encodes an ETS-domain transcription factor that activates gene expression during myeloid and B-lymphoid cell development. The nuclear protein binds to a purine-rich sequence known as the PU-box found near the promoters of target genes, and regulates their expression in coordination with other transcription factors and cofactors. The protein can also regulate alternative splicing of target genes. Multiple transcript variants encoding different isoforms have been found for this gene. [provided by RefSeq, Jul 2008] (NCBI Entrez Gene Database, 6688)
Link: https://ncbi.nlm.nih.gov/gene/20375
